Organism: Homo sapiens
Source: Enrichr library Jensen DISEASES Curated 2025
Set type: genes associated with a disease
Resource: http://diseases.jensenlab.org/

Genes (55):
AFG3L2, APTX, ATM, ATN1, ATXN1, ATXN10, ATXN2, ATXN3, ATXN7, BEAN1, CACNA1A, CACNA1G, CCDC88C, DAB1, DAGLA, EEF2, ELOVL4, ELOVL5, FAT2, FGF14, FMR1, FXN, GRM1, ITPR1, KCNA1,
KCNC3, KCND3, MME, NOP56, PIK3R5, PLD3, PNKP, PNPT1, PPP2R2B, PRKCG, PUM1, SACS, SCN2A, SCYL1, SETX, SLC1A3, SNX14, STUB1, SYNE1, TBP, TDP2, TGM6, THAP11, TMEM240, TPP1,
TRPC3, TTBK2, VPS41, XRCC1, ZFHX3

Set: HEREDITARY ATAXIA
